Curated Gene Ontology annotations of one organism
Evidence codes: IDA direct assay; ISS sequence or structural similarity

L-proline catabolic process (biological process, GO:0006562)
- SIAM614_28497 (Cis-3-hydroxy-L-proline dehydratase): involved in, IDA PMID:25608448

generation of precursor metabolites and energy (biological process, GO:0006091)
- SIAM614_17839 (L-lyxonate dehydratase): involved in, ISS

2-dehydro-3-deoxy-L-arabinonate dehydratase activity (molecular function, GO:0047449)
- SIAM614_17834 (2-dehydro-3-deoxy-L-arabinonate dehydratase): enables, IDA PMID:24831290

4-hydroxyproline epimerase activity (molecular function, GO:0047580)
- SIAM614_28492 (4-hydroxyproline 2-epimerase): enables, IDA PMID:24980702

L-lyxonate dehydratase activity (molecular function, GO:0140356)
- SIAM614_17839: enables, ISS

amino acid binding (molecular function, GO:0016597)
- SIAM614_28497: enables, IDA PMID:25608448

hydro-lyase activity (molecular function, GO:0016836)
- SIAM614_28497: enables, IDA PMID:25608448

hydrolase activity, acting on carbon-nitrogen (but not peptide) bonds, in cyclic amides (molecular function, GO:0016812)
- SIAM614_09648 (Isatin hydrolase): enables, IDA PMID:24917679

magnesium ion binding (molecular function, GO:0000287)
- SIAM614_28497: enables, IDA PMID:25608448

manganese ion binding (molecular function, GO:0030145)
- SIAM614_09648: enables, IDA PMID:24917679

trans-L-3-hydroxyproline dehydratase activity (molecular function, GO:0050346)
- SIAM614_28502 (Trans-3-hydroxy-L-proline dehydratase): enables, IDA PMID:24980702

Organism: Roseibium aggregatum IAM 12614
